# clofibrate CTD 00005684

Organism: Homo sapiens
Source: Enrichr library DSigDB
Set type: genes related to a drug: targets, kinase assay hits, perturbation signatures and literature links
Resource: http://tanlab.ucdenver.edu/DSigDB/DSigDBv1.0/

Genes (51):
- PCTP (phosphatidylcholine transfer protein)
- GCG (glucagon)
- INS (insulin)
- CD14 (CD14 molecule)
- CAV1 (caveolin 1)
- LPL (lipoprotein lipase)
- CYP2D6 (cytochrome P450 family 2 subfamily D member 6 (gene/pseudogene))
- EGFR (epidermal growth factor receptor)
- MAPK3 (mitogen-activated protein kinase 3)
- CX3CL1 (C-X3-C motif chemokine ligand 1)
- RELA (RELA proto-oncogene, NF-kB subunit)
- ALB (albumin)
- MMP9 (matrix metallopeptidase 9)
- TGFB1 (transforming growth factor beta 1)
- IFNG (interferon gamma)
- CYP2C19 (cytochrome P450 family 2 subfamily C member 19)
- NCOA1 (nuclear receptor coactivator 1)
- CYP1A1 (cytochrome P450 family 1 subfamily A member 1)
- TP53 (tumor protein p53)
- NOS2 (nitric oxide synthase 2)
- ESR1 (estrogen receptor 1)
- CDK1 (cyclin dependent kinase 1)
- PPARG (peroxisome proliferator activated receptor gamma)
- CDK4 (cyclin dependent kinase 4)
- APOA1 (apolipoprotein A1)
- SOD1 (superoxide dismutase 1)
- BSG (basigin (Ok blood group))
- SERPINC1 (serpin family C member 1)
- CREBBP (CREB binding lysine acetyltransferase)
- RXRA (retinoid X receptor alpha)
- ABCA1 (ATP binding cassette subfamily A member 1)
- IL1B (interleukin 1 beta)
- HMGCR (3-hydroxy-3-methylglutaryl-CoA reductase)
- PPARA (peroxisome proliferator activated receptor alpha)
- CYP4A11 (cytochrome P450 family 4 subfamily A member 11)
- PPARD (peroxisome proliferator activated receptor delta)
- CFL1 (cofilin 1)
- CCNA2 (cyclin A2)
- TF (transferrin)
- CCL2 (C-C motif chemokine ligand 2)
- HIF1A (hypoxia inducible factor 1 subunit alpha)
- CCND2 (cyclin D2)
- CP (ceruloplasmin)
- JUN (Jun proto-oncogene, AP-1 transcription factor subunit)
- CYP1A2 (cytochrome P450 family 1 subfamily A member 2)
- MYB (MYB proto-oncogene, transcription factor)
- ABCB11 (ATP binding cassette subfamily B member 11)
- CYP3A4 (cytochrome P450 family 3 subfamily A member 4)
- MYC (MYC proto-oncogene, bHLH transcription factor)
- PLG (plasminogen)
- CPT1A (carnitine palmitoyltransferase 1A)
